Organism: Homo sapiens
Source: miEAA, NPInter mature

microRNAs (5):
- hsa-miR-149-3p
- hsa-miR-3064-3p
- hsa-miR-362-5p
- hsa-miR-500b-5p
- hsa-miR-6504-3p

microRNA set: NONHSAG014754
